Organism: Homo sapiens
Source: Harmonizome dataset GO Biological Process Annotations 2015
Set type: biological process

Genes (9):
- DHRS9 (dehydrogenase/reductase 9)
- ALDH1A2 (aldehyde dehydrogenase 1 family member A2)
- FDPS (farnesyl diphosphate synthase)
- BCO1 (beta-carotene oxygenase 1)
- ALDH1A3 (aldehyde dehydrogenase 1 family member A3)
- RDH10 (retinol dehydrogenase 10)
- ALDH8A1 (aldehyde dehydrogenase 8 family member A1)
- GGPS1 (geranylgeranyl diphosphate synthase 1)
- CYP1A1 (cytochrome P450 family 1 subfamily A member 1)

Set: terpenoid biosynthetic process
The chemical reactions and pathways resulting in the formation of terpenoids, any member of a class of compounds characterized by an isoprenoid chemical structure. (Gene Ontology, GO_0016114)
Link: http://amigo.geneontology.org/amigo/term/GO:0016114
